translational initiation
Candida parapsilosis CDC317, Gene Ontology annotations

The process preceding formation of the peptide bond between the first two amino acids of a protein. This includes the formation of a complex of the ribosome, mRNA or circRNA, and an initiation complex that contains the first aminoacyl-tRNA.

Identifier: GO:0006413
Synonyms: translation initiation
Parent terms: is a metabolic process; part of translation
Child terms with annotated genes: cytoplasmic translational initiation (9)
Aspect: biological process
Evidence codes: IEA electronic annotation

Genes annotated directly: acts upstream of or within, IEA (10):
EIF4E, TIF5, SUI3, SUI1, CPAR2_101000, GCD2, CPAR2_502370, CPAR2_401170, TIF11, CPAR2_207550

Further genes annotated to more specific terms (7):
- CPAR2_101280 (uncharacterized protein)
- TIF (translation initiation factor eIF4A)
- GCD1 (translation initiation factor eIF2B subunit gamma)
- GCD7 (translation initiation factor eIF2B subunit beta)
- GCD6 (translation initiation factor eIF2B catalytic subunit epsilon)
- GCN3 (translation initiation factor eIF2B subunit alpha)
- DED1 (DEAD-box ATP-dependent RNA helicase)
